CSNK1A1 (casein kinase 1 alpha 1)
Homo sapiens, KEA3, HIPPIE library

Content: binding partners from HIPPIE

Interacting proteins (383):
ACACA ACACB ACTA1 ACTB ACTG1 ADAP1 AFG3L2 AGR2 AHSA1 AIFM1 AKAP8L ALYREF ANKRD17 AP3B1 AP3B2 APC ARHGAP22 ATAD3A ATOH1 ATP1A1 ATP2A2 ATP5F1A ATP5F1B ATP5F1C ATP6V1A
ATXN2L AXIN1 BACH1 BAG2 BCL10 BCR BID BTRC CAD CAND1 CARD11 CBY1 CCT2 CCT5 CCT8 CDC25A CDH1 CDK9 CEP128 CEP135 CGN CHRM3 CLTC CMC2 COPS5
CORO1C CPSF6 CRBN CREM CSNK1A1 CSNK1D CSNK1E CTNNB1 CYFIP1 DARS1 DBR1 DBT DCAF7 DCD DDX21 DDX5 DDX6 DENND4C DNAAF10 DNAJA1 DNAJA2 DYNLL1 DYNLL2 E2F1 ECH1
EEF1G EFTUD2 EGFR EGLN3 EIF2B5 EIF3J EIF4G1 ELAVL1 EPM2AIP1 EPRS1 ERF ESR2 ETF1 EWSR1 FABP5 FADD FAM170A FAU FKBP5 FLII FOLH1 FOXA1 FUS G3BP1 GAPVD1
GCN1 GFAP GFPT1 GIGYF1 GLI2 GLI3 GMPPB GNB2 GTSE1 GYS2 H1-10 H1-3 HDAC2 HDAC4 HERC1 HMGB1 HMGB2 HMGN2 HMMR HNF1B HNRNPA2B1 HNRNPC HNRNPF HNRNPK HNRNPL
HNRNPM HNRNPR HNRNPU HSP90AA1 HSP90AB1 HSPA4 HSPA5 HSPA8 HSPA9 HSPD1 IARS1 IDH3B IKBKB IMPA1 IMPA2 IPO7 IRS1 IRS4 ITGA4 ITGB1 JUN KCTD3 KDM1A KIF13B KIF1B
KLK3 KMT5A KPNA2 KPNB1 KRT90P KSR1 LARP1 LBR LGALS3 LGALS3BP LMO7 LRP5 LRP6 LRRC59 LRRK2 LSM12 MALT1 MAP2K1 MAPT MARS1 MAT2A MATR3 MCCC1 MCCC2 MDM2
MDM4 MED12 MLH1 MPRIP MT1X MYH9 MYL6 MYO18A MZT1 MZT2A MZT2B NACA NCKIPSD NDUFB4 NEFH NFATC1 NFATC3 NFKB1 NFKBIA NHERF1 NIN NPM1 NTRK1 NUCLEOLIN NUDT21
NUFIP2 OCLN OPA1 PABPC1 PABPC1P2 PAK1 PAK2 PC PCM1 PDE4D PGAM5 PHF6 PHGDH PHLPP1 PIP5K1A PLEKHA7 POTEC PPIE PPP1CC PPP1R14A PPP2CA PPP2R5A PRDX1 PRKD2 PRKDC
PRPF19 PSEN2 PSMB2 PSMC5 PSMD3 PTBP3 PTCH1 RAB18 RAC1 RAF1 RAN RANGAP1 RARS1 RASAL2 RBM39 RCC1 RCN2 RFC1 RIOK2 RIPK1 RIPK4 RPA1 RPA2 RPA3 RPL11
RPL13 RPL14 RPL17 RPL18 RPL18A RPL19 RPL21 RPL22 RPL23 RPL23A RPL24 RPL26 RPL27 RPL27A RPL29 RPL3 RPL31 RPL32 RPL35 RPL36A RPL37 RPL37A RPL38 RPL4 RPL5
RPL7 RPL8 RPL9 RPLP1 RPLP2 RPN1 RPS10 RPS11 RPS13 RPS14 RPS15A RPS16 RPS19 RPS2 RPS20 RPS23 RPS24 RPS26 RPS27 RPS27L RPS28 RPS29 RPS3 RPS3A RPS4X
RPS5 RPS6 RPS7 RPS8 RRP1B RSL1D1 RUVBL2 SACK1B SACK1D SACK1G SEC13 SEC16A SEC23B SEC24B SEC61A1 SEPTIN11 SERBP1 SF3B2 SF3B3 SH3BP4 SH3GL1 SH3KBP1 SIK2 SLC18A2 SLC25A1
SLC25A5 SLC25A6 SMC3 SNCA SNRPD3 SNX22 SNX24 SPTBN2 SQSTM1 SRP14 SRP9 STAT1 STUB1 SYNCRIP SYT11 SYT9 TCP1 TEX264 TGFBR1 TIAM1 TIMM50 TMPO TNFRSF1A TNFRSF1B TNPO1
TP53 TRIM25 TTC27 TTC9C TUBA1A TUBA4A TUBB2B TUBB4B TUBG1 TUBGCP3 TUBGCP4 TUBGCP5 TUBGCP6 TUFM UBA52 UBAC2 UNC45A USP34 VCAM1 VIM WEE1 XPO1 XRCC6 YBX1 YWHAB
YWHAG YWHAH YWHAQ YWHAZ ZDBF2 ZNF217 ZNF618 ZSCAN18
